Gene set: HOP-62
Species: Homo sapiens
Database: Harmonizome dataset COSMIC Cell Line Gene Mutation Profiles
Description: Non-small cell lung adenocarcinoma cell line. (BRENDA Tissue and Enzyme Source Ontology, BTO_0004080)
Set type: cell line
Association: gene-cell line associations by mutation of gene in cell line
Measurement: gene mutation by data aggregation

Genes (715):
CMTR1, PIAS1, GPSM1, VSIG10, SAGE1, LINGO2, ZHX2, PHLDB1, ZFP69B, PAK5, MAP2, CASR, HSD3B1, DCC, HYDIN, GPR179, SPATC1, CFAP46, EML4, BTBD16, ADGRF5, PITX2, VWA3A, VPS8, NR3C2,
RRP12, ABCA12, KLK6, PLEKHM2, XRN1, SBNO1, GALNT17, EXOC8, EPS8L1, PCDHGA10, PELO, FMO5, ZNF292, SERPINB12, TMEM87B, RNF183, LAMA5, GPR65, CDH1, APP, FLG, PRPF8, SERPINB3, PLB1, NPLOC4,
THADA, REG3G, CENPB, STAU1, MYO7B, KLHL6, POLQ, VOPP1, RESP18, YTHDC2, ACOT7, NPEPPS, SLCO1B3, TK2, DMD, ULBP3, PTPRS, PPFIA3, TTLL2, COQ10A, CNGA1, TRPM3, RECQL4, HEPH, CLCF1,
OR2T4, BIRC6, GNPTAB, OR8D1, TMEM207, OR2L1P, CNTNAP2, RTEL1, LETM1, OR2AJ1, TNFSF13, EXOSC10, EFS, MRPL46, USP34, COL11A1, BEND6, ABCC6, FAM47A, FANCA, CYP2A13, ADAM11, CELSR1, TRPS1, ROPN1,
URB1, B2M, PCDHGA2, PAGE2, GALNT1, COL7A1, LRP3, ZBTB9, CNTROB, PODN, JAKMIP1, EIF6, ADAM22, DNASE1L2, SEMG1, OR14A2, MARS2, CYFIP2, COL4A1, PIWIL2, NPDC1, PRP4K, RP1L1, DCLRE1C, CENPQ,
NXPE4, PCDHGB4, SYNGR4, IGDCC3, FBXW5, OR2J2, USH2A, SDAD1, MMP15, HAPLN3, PARP1, DLGAP1, HSD3B7, DUXA, SERPINA7, WDR26, GALNTL6, PTPN13, PAX1, CSMD1, CACNA1G, SH3RF2, ZNF546, CDH8, ACTG2,
PARP6, MYOC, ELF1, MSR1, HUNK, MAPRE2, SYT1, PRB2, GSTA1, AMZ1, ASXL3, GLB1L, TANC1, EYA4, OR51Q1, PCDHGB1, PPP4R1, RIOK2, LRRC23, PRPSAP2, FSIP2, TIAM2, NLRP13, MATN3, SCN5A,
GSE1, SEC62, ARMCX5, PHF14, TCF20, RNH1, BLK, CA10, PTPRB, CCDC112, TGM7, ACO2, RGPD1, BMPER, SLC34A2, RYR1, EPHA6, ZNRF2, ZFAT, AADACL2, TPO, SLC22A17, ZNF8, MUC12, GNL1,
BDP1, SCN3A, ELP3, PLCH1, CUX1, BRPF3, TTC28, ZNF66, TRIM26, SHROOM1, SYPL1, MAP4K4, ZNF547, CDCA7, CFAP251, UNC5B, RTN2, USP6, PRSS2, PPFIA2, ZNF408, KCNK10, RHEBL1, HRNR, CEP192,
UAP1L1, ALG10, TAP1, LZTFL1, PCDH10, CALB1, CBLC, RPS5, KIF27, TG, ARPC1A, GJB2, UNC13B, OR1I1, ZNF638, TSC1, LYST, KIF21A, MAPK6, WSCD2, LRP1B, CSNK1D, RNF34, MYH6, SCN8A,
NFAT5, RALGAPA2, AGT, ZNF514, ZNF534, SLC22A13, INSC, THEMIS, ATG2A, TATDN1, PCSK9, NPSR1, MEPE, SYNE3, PHF3, OR4C13, AR, SLC5A3, KASH5, ARHGAP12, KDM4A, KALRN, PNMA8A, AMPH, STK36,
EPHA3, PLPPR1, ASPN, NISCH, CLEC2A, WNK4, CALCRL, VCAN, GPI, F2RL1, OTOG, THSD4, SERTAD1, SOX6, GSTA2, CCDC144NL, STRADB, MDC1, MRPL13, HLF, SIPA1L3, MADD, OR5M9, SAMM50, TEKT3,
PRSS53, BARD1, CES4A, KLK7, NCOR1, TTN, NELFA, NUP210L, INTU, UNC13C, ZNF611, MUC16, MVP, RBPJ, CFAP44, PPIE, SLC7A9, CACNA1C, SUGP2, DNAJC30, RAP1GAP, CHRND, ATF5, ARHGAP10, ANK2,
KRT5, TRIM8, HS6ST1, NCKAP1L, SLC8A3, PDGFRB, RAB2A, KRT72, ARHGAP25, CP, VTN, KIF2B, PLXNA2, SGCD, MED13L, SETD4, PWP1, GPR155, MR1, STOML2, NLRP5, UTP20, SUPT3H, ADGRG2, ZNF320,
GLDC, CDC42BPG, CYP20A1, BIRC8, MDGA2, EML2, DDX25, STX11, CD80, TM6SF1, DNAH5, ERP27, PDGFRA, HCAR3, PNLDC1, GRID2, PLEKHD1, WDFY4, LIPJ, YLPM1, SLC35E3, ZNF354B, FIBP, HHAT, CEP350,
SCG3, SLC6A17, CCDC148, WFS1, GALNT15, CAMTA1, ACAP1, OR8A1, DOT1L, RNF169, MOSPD2, ZFPM2, LMOD3, ZP4, HPSE2, EVPL, NCKAP5, SLC25A41, BRINP3, PKD1L3, HOOK3, DLG1, VPS72, EPAS1, SPATA6,
UXT, NRG3, FLNB, OR4A15, AXL, ZNF436, CBLL2, DYNLL1, CDK11A, OR4P4, NUP160, IGSF10, FBN2, REM1, GOLIM4, LY75, SCN10A, MCF2L2, GNPDA1, NANOS3, FIGNL1, ZIC4, TEX15, OR10P1, DNAH14,
LAMA4, EEA1, HDAC10, OTUD6A, ROPN1B, MAGI3, WNK1, RORA, FPGT, DEPDC7, FAM86B2, MAGEB18, RLBP1, MUC17, NUP188, LRFN2, NKG7, PEX11B, CHD7, BICD1, GRIA1, SLC8A1, GNE, CDK11B, PTPRH,
NAV2, COL23A1, KRI1, UGT3A1, CAD, FA2H, PCDHA5, CLDN2, FADS1, OR8B2, UBA1, TARDBP, TP53BP1, CLTB, HLA-C, MYF6, PCDHG@, WDFY3, ERGIC2, POGZ, STAT3, PSEN2, RYR2, ZBTB48, BPTF,
CTSW, MYB, WASHC3, GSDMC, EIF3H, FRMPD1, FMO6P, TMPO, CHPF2, IRX1, OR10G8, POLR1F, PPEF1, TACR1, KCNAB1, ASPM, FAP, BDH1, MCM5, CCDC183, CDH11, MS4A8, RNF148, COL12A1, LILRB2,
TMEM132D, PTK2, RNF213, SLC38A12, MMP16, TTC7A, ZNF788P, TNRC6A, ESYT3, WWOX, IPPK, TENM2, ANKRD50, ATAD3B, CPSF4, FMN2, POLE, MRPS30, OBSCN, TRIM28, TRPC6, SGCA, PDE7A, TRPM8, SLC41A2,
ZNF395, MSRB3, NPHS1, NCAM1, TBCB, IP6K2, MYO9A, ENOSF1, ZNF431, CNGB3, GGT7, SLITRK2, BCAP31, UGT2A3, MOS, ADAMTS5, POP4, PRIMA1, NET1, WNT2B, DCAF1, ACTL6A, NRCAM, NOS1, DSC2,
APC, ASB4, PDHX, HERC2, MAGEC3, CACNA2D2, PYROXD2, EYS, CA6, ZNF641, NOTCH4, ADAMTS16, PIGV, FLII, PSMD11, WDR81, USP36, GLI1, OSBP2, DDN, GDPD4, ABCC9, CCNT2, TGM4, XIRP2,
ASTN2, MAGEA12, BICRAL, GPR37, FAT2, SNX30, F2R, COQ2, NMU, TSNAXIP1, COQ8B, SEPTIN11, SMARCA5, COL5A2, DNAH17, HSF1, TDRD6, MSH6, GBA1LP, KLHL14, TPCN2, HLA-DQA1, MTHFD1, RASGRF1, LARS1,
MRPL14, EPHA5, CRISP2, AKNA, CNGB1, ZNF574, RC3H1, CSMD2, PRRC2C, RAF1, ZNF667, KIF1A, CBR4, NID1, G2E3, DDB1, SIRPG, ATXN3, KIF26B, OR5B17, ARID3C, OTOP1, ERAP1, THBS1, CTNNA1,
PNPLA1, CUL9, DOCK5, BRIX1, OR10G7, CD47, PCNX1, GRHL1, NAV3, MTPAP, UBA5, OTOGL, DDX11, TP53, VWDE, RBSN, PITHD1, CFAP100, PLEKHO1, DST, PSD2, SCAF8, PSIP1, SIPA1L2, TOB1,
YIF1B, DDX12P, SLITRK3, OR8B3, TMEM117, PEX5L, ATP8B3, HNRNPCL1, NUP214, BMAL1, ADAM19, ADGB, SEMA3F, MAVS, IL23A, TTC19, DSC3, ZNF764, H19, LOXL3, ITPR3, ANXA9, TXLNA, HDX, KRAS,
INPP5B, KLC3, IL5, P3H3, TCP11L2, MUC19, AKR7L, REG1B, COMMD3, PTH2R, TRIM15, FILIP1L, MEI1, SPIDR, REPS2, PITRM1, INPP5K, CCR3, KRT18, SCAI, CDH23, TRIM62, ARF1, NIPBL, PICALM,
UBE2SP2, LRRC1, EPB41L5, ZMYM4, SLC6A1, USF3, LRP12, DNAH9, ADGRL2, CYP7B1, SDHA, ALLC, URGCP, COL6A5, MSH5
